UDP-glycosyltransferase activity (GO:0008194)
Drosophila melanogaster, FlyEnrichr library GO Molecular Function 2018

Set type: genes annotated to a Gene Ontology molecular function

Genes (68):
alpha4GT1 beta3GalTII beta4GalNAcTA beta4GalNAcTB botv brn CG11149 CG11357 CG12715 CG12910 CG15483 CG30036 CG30037 CG3038 CG31139 CG3253 CG3655 CG8668 CG8673 CG9109 CG9171 CG9395 Chsy Csgalnact Eogt
fng GalT1 GlcAT-I Mgat1 Mgat2 PIG-P rumi sxc ttv Ugt301D1 Ugt302C1 Ugt302E1 Ugt302K1 Ugt303A1 Ugt303B1 Ugt303B2 Ugt303B3 Ugt304A1 Ugt305A1 Ugt316A1 Ugt317A1 Ugt35A1 Ugt35B1 Ugt35C1 Ugt35D1
Ugt35E1 Ugt35E2 Ugt36A1 Ugt36D1 Ugt36E1 Ugt36F1 Ugt37A1 Ugt37A2 Ugt37A3 Ugt37B1 Ugt37C1 Ugt37C2 Ugt37D1 Ugt37E1 Ugt49B1 Ugt49B2 Ugt49C1 Ugt50B3
